ZSCAN9 (zinc finger and SCAN domain containing 9) (part 3 of 3)
Homo sapiens, GTRD 20.06

Method: at least one ChIP-seq meta-cluster of the factor in the promoter, -1000 to +100 bp from the transcription start site

Bound genes, continued:
MAP3K4 KARS1 UBL7 TTC27 MHENCR ENSG00000255139 PIH1D2 UROS ADSS2 PTPRG-AS1 RNU5F-1 TICRR DCAF6 MTERF1 SCAND1 ETFBKMT AC145124.1 ZNF830 PDZD8 GRIN1 GPR108 AC013726.1 C5orf15 SPRTN ISG20
AC083880.1 UGCG RRP15 LONRF3 TRAPPC6B AKR1C1 PSMF1 PDK4 SREBF2 ANP32E ZNF33B INHA ZMAT2 VBP1 ENSG00000159216 ENSG00000260000 AL356740.3 CSNK1E ENSG00000249740 PSMD3 EHD1 ADD3 ALG10B LGALS8 UBXN1
ENSG00000238221 NUP153 YBX3 LSM10 TMOD3 SALL2 RBM17 AC007991.3 FGFR1 MRPL37 ENSG00000236269 MRPL28 CHILL1 ENSG00000004866 RMI1 DUSP19 MIR375 ENSG00000258186 AKAP2 CCNL1 H1-10 STAG3L4 CHD9 HCG15 AC008406.3
PCSK1 RPS10 AC012313.7 UCHL3 C1QTNF6 H1-9P IGF1R ENSG00000264187 C8orf76 ATF7IP2 SIAH1 ENSG00000181135 SYCE3 LEPR RND2 PLEKHM1P1 PCSK4 AC099524.1 ENSG00000280303 MED24 CCDC134 BCKDK MAB21L3 TBCD ZNF551
ENSG00000273154 PRRG2 ABCC3 ATF5 RRM1 TBC1D14 LEAP2 PPM1M HNRNPUL2 BOD1L1 TUBB2A NMT1 CENATAC AL589990.1 IL5 TMEM222 STXBP5L BTBD19 SNX8 ENSG00000268186 POM121C LINC03143 CELSR2 ENSG00000279742 C17orf67
H3P9 CKLF PCLAF DYNC1LI2 ZNF641 ARPC5L SLC4A7 EXTL1 GATA2 TBC1D15 EGR1 ENSG00000282996 NGEF TBC1D13 FOXP1 UBB CDH23 LINC03064 PIGW AC068675.1 RNU5E-1 TSN LINC01091 CCDC14 NUDC
LYPLAL1-DT ENSG00000240429 IPO4 KCNJ4 ENSG00000249240 EPHB4 APOA5 LRPAP1 DVL3 NEMP2 SNX30 SAR1A AC022509.4 PGBD4 CDC16 TRIM28 ENSG00000264545 ABCC12 SF3B6 RNF169 EVA1A-AS STARD4 PDGFRB LPAR6 TARS2
RUSF1-DT PHF21A KAT2A ENSG00000255992 SLC35B1 MAPKBP1 PPCDC FIBP UBE2H CCDC174 ENSG00000273171 BMPR1A ANKMY1 CARS1 STAM2 RTKN2 IMP3 GARS1 ZNF776 PTDSS2 TST LIN28B-AS1 TMPO DYRK4 AC112907.1
ENSG00000234233 EZH1 STK38L ENSG00000227236 ZNF460 MGAT4A SNORD13P3 CAMK2N1 ENSG00000279491 ANAPC15 AATF DMXL1 AC137630.3 RPL29 SNAP23 TMEM219 PPFIA3 RPS26 PLEKHA5 RNF128 PTGES3 CFL1 MIR4734 DRC10 NDEL1
RNVU1-31 EPN1 IL6R MIR22HG ZDHHC8BP DHX16 HSF4 ENSG00000230185 FAM135B CTU2 ARF3 SRARP KMT2D SEPTIN1 MPZL3 SNHG25 STAG1 MMS19 SNX30-DT RAD23B SNORA13 SUGCT HSD17B1-AS1 RBM23 NCOA3
SDCBP CD63 STC2 UNC50 SRP72P2 EXOC2 ZNF473 FAM237A ENSG00000225138 RPUSD4 KIAA0753 KCTD19 ZBTB38 LATS1 ROCK1P1 ILF3-DT CCDC86 RRAD LSAMP LINC02324 IGF2BP3 LINC01664 MIR1243 ATF6-DT ZZZ3
C9orf163 EBNA1BP2 ENSG00000272086 PLOD2 CPSF4 ANAPC11 PER1 AL132711.1 UBC LONP2 PDLIM7 SSH3 TSG101 SYDE1 DENND4B LINC01844 KIF21A MAP3K13 IFNLR1 SPICP4 ATG5 TGFB1 RRS1 DENND10 C19orf38
HADHA ASL RNA5SP60 C2orf76 SMC6 DPY19L1 ENSG00000223398 PIK3IP1 NUP107 CCDC88A ENSG00000271430 ZNF581 SNHG29 MARCKSL1 ENSG00000213888 ENSG00000269476 DMAC2 RAB14 TPBG CLASRP ENSG00000254678 PCDHB13 LSP1P4 XRCC4 BMERB1
PRH1 SETD5 AZI2 AGXT CETN3-AS1 ZNF786 RNU6-92P EIF5B CABLES1 DCP2 AKAP17A ENSG00000224916 CHMP6 MAIP1 AC022007.1 SCNN1G CTTN ENSG00000234678 FNTB FAU ENSG00000261553 SLC1A4 LINC01132 SSBP4 RCBTB2
FBXO43 PAPSS1 ENSG00000223635 OVCA2 DNAJC2 KMO SAAL1 RTL8C SCML2 ANKRD55-AS1 PYCARD MIEF1 COA7 RNU4-1 RNA5SP283 KLF6 CNIH3 ENSG00000248503 FBXO2 PKIG SACK1H PKIA TMX3 PLEKHH1 C17orf75
YDJC SYPL1 FBXO34-AS1 PRKCSH TFPI FAM13B CUTC TERC SOCS3-DT PCNP MIR3622B LENG8 GRK4 TXNDC12 SCAMP4 DNAJB12 C1QTNF1-AS1 TMEM208 CHCHD3 CD63-AS1 PXT1 RBL1 ABCB4 EARS2 SEC13
CTNNB1 H2AC14 HERPUD1 ADAT3 SBNO1 BSX MNMIP1 ENSG00000268858 SLC71A3P FLOT1 NR2F1 SLC25A25 WDHD1 VWC2L BET1 MIA3 ZC3H14 SNX3 INO80E OAZ3 SMLR1 BRMS1 SLC25A13 MIR4258 NLRC5
BCAR1 NPM2 PARN CWC25 DHX8 LINC00662 METTL14-DT CYP2E1 DNMT1 MTCL3 BICD1 CES3 TBC1D8-AS1 TBCC TP53TG1 AL031665.2 TPRKB FAM174C TAF2 ARHGAP40 ZNF438 PDZD2 CPLX2 ZNF574 LOC100131496
SHOC2 MIR5707 ENSG00000256966 SPAG4 RNF216 POMT2 MCM3 SGTA NET1 LOC730668 ZNF491 SFPQ LSM11 CNBP S1PR4 CCDC92B SRFBP1 HNF4A-AS1 USP34 FHL2 SBNO1-AS1 KIF2C RNF10 UBE2K MICU3
MARCKS TIMP2 NSUN4 SEMA3B ENSG00000243225 TXNRD2 NEU3 COX10 C2orf42 LOC124904242 CEP89 ENSG00000257489 NPHP3 ORM1 TRIM67 MIR548AL FBXO4 LINC01271 RPS11 TMEM126A RTCB ENDOG MPHOSPH8 C10orf143 ZBTB37
ANKRD40 NKIRAS1 ENSG00000268061 ANAPC5 CCNA2 SLC9A1 COMMD1 HOOK3 USE1 DLGAP4-AS1 MARCHF8 CHP1 CRLF3 ZNF184 ENSG00000281010 MCM3AP-AS1 IKZF3 ITGB1-DT MYOM3 RRM2 CASZ1 WRAP53 DUS3L AC064807.3 CLIC1
PITHD1 TBX3 H2AC21 SLC35A1 EIF3D WDR35-DT UBFD1 ENSG00000271888 GXYLT1 ZNF773 AC021594.2 KLHL27 POLE4 CA2 NIT2 HSD17B11 ZFP82 RGMB AGK-DT BTD COX5B NDUFA13 HNRNPAB DYNC2H1 KLHDC2
CASC2 ZNF862 FRS2 OSTC CERS2 DNASE2 BFAR L3HYPDH RPL37 CCNT2 IST1 UCHL5 IGFALS PUM3 DCUN1D5 KCNG3 CAPN15 HEXA-AS1 ATP2C1 NDUFAF4 HINFP ENSG00000267699 POM121L2 TMEM98 KDM4B
ITGA7 PPP1R9B GATB CC2D2B PPP1R2 PIGL AC008735.2 GGPS1 GLDC ZFYVE26 TLK2 ENSG00000260249 SEMA4B CCDC122 HACE1 ZNF425 MSH5 RPL9 UPP1 TBPL1 RALGAPA1 CELF3 CMPK2 HSPH1 RPS4XP16
RHOT2 CYTH1 SLC6A12 CHST8 EDEM3 SLC17A9 PRND ADAM28 EMG1-1 POP1 PRR13 ZNF337-AS1 PPP5C DAB2IP RFESD AC090826.2 SCAMP1-AS1 MYO5C EMC8 NKAP SETDB2 CBLN3 TMEM181 CCDC138 ENSG00000269026
SLC25A51 TRIT1 SPR IFT88 MIR4716 SOCS2 AL645939.4 DNAAF9 LOC100506235 BTN3A1 PPARGC1A MIR5188 PSMD7-DT AC104662.2 DYNLL2 TRAF7 VSIG10 ENSG00000272693 AL359182.1 GRK3 INKA2 SLC22A11 ITGA3 AGO2 MYL6
LOC101927822 AL356859.1 PFAS EFNA2 SNTB2 C15orf61 SNORD48 CCDC83 AKR1C4 SPPL2A PTBP1 BTG2 TMEM183A ARMC6 ENSG00000234690 ENSG00000224032 RMND5A HPF1 AC016405.2 SAMD4A NF1P6 LOC388282 PNMT ENSG00000271040 HSPG2
AL360270.3 KHDRBS3 SNORD15A SLC25A4 DYNLL1 PRKAB1-AS1 C6orf89 RAP2C-AS1 MRPS17 MIR618 HOXC6 UGT2B10 TCF12 ENSG00000215483 LNCATV LOC107984851 SYNM YTHDC1 ENSG00000230658 FOXJ3 H4C16 CHGA AXDND1 NUP133 RSL1D1
AL139412.1 AC139149.1 PIGQ RTN4IP1 PSMD14 ELOVL2-AS1 SLC24A1 ZNF180 KDM4A PRKCA RPL36A ADHFE1 FSD1 MZT2B CLDN1 ENSG00000240006 TOMM6 SMPD4 MYO18A TFEB TGM5 PARP1 ENSG00000254233 CLASP1 ENSG00000220804
SPATA2 OGFOD2 NCAPD3 HEATR5A-DT AVL9 ENSG00000246889 RAB24 DDX11L10 LOC101927468 APOA1 FAM168B KLHL26 INTS6-AS1 AC064801.1 RPS27 NOS3 ENSG00000255104 KLLN AQP5 CRTC2 AC084082.1 HLF LOC124903629 SLC35F2 EHMT1
WNK4 DLG5 CDT1 MTMR2 ALKBH3 METTL2A CRELD1 AC008543.5 FZD5 BTG1 PGRMC2 RAD9A NOL11 ENSG00000270316 ENSG00000242073 LYST SAT1-DT ENSG00000223768 CNOT12 VAMP1 SEC14L1 FNDC3B TOR1A WDR73 CISD1
PPP1R3E HARS1 MPLKIP TXNDC9 E2F6 MIR5696 PCID2 ATP5F1A HTR7P1 MLYCD ENSG00000253428 GAN AC007663.3 RTN4RL1 ARHGEF18 PDE6D ENSG00000242242 ISYNA1 NUP58 ENSG00000198948 LINC02800 SMARCAL1 LINC02987 ENSG00000255968 CCT3
MCRIP2 HISLA ENSG00000254762 RDH11 EPS8 RPS15 URAHP SULF2 CADPS2 LIN54 RFX1 TM9SF4 LINC01144 CNIH2 UBE2G2 CASTOR3P FAM220A DSP-AS1 MIR4435-2HG TLCD4-RWDD3 RNVU1-14 PGS1 ENSG00000230084 VPS16 ABHD5
CARHSP1-DT ZFAS1 ETV6 LNPEP SNORD50B IL4I1 ATF7IP MIR3613 BLOC1S5-TXNDC5 APBA1 MRPS11 CREB3L4 ENSG00000283430 SH3YL1 C14orf93 SEC23A AP1G1 UBXN2A ENSG00000225981 SDHAF3 ENSG00000188002 SOX12 GTF2E2 UBE3B ETV2
SLX9 HNRNPF ENSG00000238045 PCGF5 RPL38 PHB1 ELOB ENSG00000259687 MYCBP2-AS1 PPP2R5B MCAM MGA EI24 AC013394.1 AC068205.2 NRBP1 EIF3E HMGCL ENSG00000255432 FOXO1 TMEM175 EIF4EBP2 ENTPD6 PTER GABBR1
ENSG00000229143 ID2-AS1 USP15 GPBP1L1 TSR1 ERMARD ZNF143 ENSG00000273184 FZD7 ZNF570 SELENOI CNOT8 ONECUT1 ATP6V1B2 LIN7C SNHG32 TRIM46 CFDP1 DPP9 SRRM2 CDYL-AS1 RAD17 PIP5K1C CKS1B MKKS
FKBP4 PEAK3 LMO7-AS1 TRIM50 TIPIN CCNDBP1 AL049780.2 CD59 WDR83 ZNF721 ARPC1B ENSG00000283563 RRN3 AIFM1 MED22 COPA TRAPPC12 ETFRF1 WDR24 PPM1A KNTC1 FGFR4 AC005225.2 IFT172 NR1H3
MVP ENSG00000247324 AGPAT3 DTNBP1 LGR5 CCPG1 MSANTD2-AS1 VAC14 LOX RPA3 ELOVL1 NRIP1 GZF1 NABP1 ENSG00000223745 EIF2B3 RPH3AL ENSG00000271616 NUDT9 DIO1 ENSG00000212127 GTF2F2 AP2A2 TACR1-AS1 ST7-AS1
GAB1 SPCS1 UROD ASH2L PTK7 ENSG00000261147 HDAC5 PDLIM5 EP400P1 COG8 ENSG00000233780 NFKBID KLHDC10 SNHG7 ZNRF3 ADAT1 DIP2B ST6GAL1 SLC25A19 TAF1B ZNF174 HES1 SEC63 ARFGEF1-DT PTK2B
ARL15 UQCRC1 WDCP PTP4A3 PPM1F LINC00240 RNU11 CDC42SE2 DIAPH1-AS1 SMTN GAPDH ENSG00000167774 RALGPS2 ENSG00000270299 JADE1 HROB PARP9 ARHGEF17-AS1 C3 ENSG00000258527 GUSBP2 PSMD8 EID2 TRMT13 CPB2
ENSG00000225806 MAPK6 CCDC57 TDG EIF2B5 COX11 NOX5 LRRC36 PSMC1 BTBD7 KLHL12 NAB1 MADD JTB-DT THOP1 ENSG00000272645 ZCCHC14 NUP43 STK16 PCMTD1 ENSG00000280717 ENSG00000267446 COLEC11 PLK1 PPT2-EGFL8
ENSG00000232504 TNRC6C-AS1 MTUS1-DT MRRF ENSG00000236514 AL390294.1 PITPNC1 CST5 RASIP1 FLAD1 CLCN7 METTL14 SNORA78 DFFB TIAL1 GBX2-AS1 ADAT2 UPP2 MIDN AL139120.1 PRPSAP1 PIM2 OXA1L-DT HDAC2 ARHGEF1
SURF6 TJP1 KICS2 MTSS2 FAM162A PCCB ENSG00000236153 PRDX1 RBM19 E2F3 DNAH14 LSM14A PHF10 AC078929.1 MRPL36 LOC105373418 BAMBI CWF19L1 HACL1 ENTPD4 AC083843.2 DEGS1 CDC73 EIF2B1 RBAK-RBAKDN
MAP2K5-DT H1-4 PGAM5 STAU1 RUSC1 ENSG00000247735 ACVR2A FBXL9P AUP1 ZNF121 STRN4 ETV5 PXN-AS1 AC093732.1 MAP3K2-DT EEPD1 AFF1 ENSG00000260735 LMTK2 KYAT1 NTAN1 CYP7A1 ELOA APBB1 IRF9
RNASEH2A FOXN2 SUCLG2 MYD88 ICAM1 KLHL21 MAP2K1 ODC1 STAG2 TKFC KDELR1 PTEN FITM2 DGKD USP40 ZNF83 ENSG00000279865 ENSG00000197912 RNPC3-DT ACVR2B-AS1 B4GALT2 LOC105369147 RPL30 ENSG00000254929 LENG8-AS1
MEIG1 PPM1H NFS1 ALG6 MST1 LINC02015 LOC105371773 ENSG00000277524 NME4 COMMD2 CENPA ENTPD1-AS1 TECR AL592402.1 DYM MTCO3P47 MRM3 ZC3HAV1 SRSF1 RNVU1-28 HID1 RNF138 LRRC23 ISLR2 ENSG00000269859
RHOC DDX3Y PIP5K1A NENF Metazoa_SRP TPMT NAF1 VTN BARHL1 HERC5 PSPC1 ANKRD37 MTIF3 H4C3 AC104695.4 BRD8 KPTN FOXC1 PSAT1 CYBC1 AEBP2 POTEF COX15 AC009403.2 NUP188
MIR4521 FAM21EP JMJD4 QDPR ANKS4B NPHP3-ACAD11 SLC4A2 CHPF TSTD3 CCDC88C ARF6 EXT1 NPTN PMS2P4 TBC1D20 SEC61A2 ZNF319 CARD10 ZNF211 CPEB4 MRPL16 POLR1H IGHMBP2 JAGN1 TAF5
BLOC1S1 FDFT1 SLC10A7 NPIPB2 POLM OIP5-AS1 HSD11B1L FOXN3 MED15P9 FAAH FER AC099508.1 SPIN3 ENSG00000206828 ACOT1 TMCO6 DBI HYOU1 SNX17 SVIL ZBTB1 ESF1 AC092944.1 ARL2BP RCAN3
RBBP5 SORD2P ATP1B1 LINC02226 TLCD1 DRC2 SINHCAF CCT6A POMP ACBD5 KRT18 ENSG00000283352 WDR93 FDXR CPSF6 EMILIN2 ZNF461 MRPS6 DDX56 ITGB4 WDR83OS MAMSTR TMEM179 USP39 MFSD1
ENSG00000258674 ENSG00000248926 HMGN3 PPM1D KCTD21-AS1 VASN SUB1 PLEKHG3 MIR7-3HG NCAPH2 CHD6 AL645608.1 KLF13 FOXA2 ENSG00000266929 CNTNAP5-DT ENSG00000273345 MIR193BHG SNAPC3 THAP6 TRIM27 DLGAP4 DST ENSG00000230337 HMGA2
LINC00466 SCAMP1 ZNHIT6 GGT7 CCDC69 TEX2 ENSG00000223473 POU4F1 MAD1L1 TENT4A KIFC3 CEP15 NEIL3 COX5A ADGRL1-AS1 DMAP1 ENSG00000231547 APBB2 MPC2 UBE2J1 ATP7A ZNF593 PWWP2B ELL NEMP2-DT
AP000781.1 HIC1 STEAP3 PAICS TNPO1 SP5 PHYH CSPP1 MPHOSPH10 RRAS2 DNAI7 TMEM209 SPATA13 RANBP2 PDK1 MED19 HEXA CLTB SDC4 PLA2G4D CRIM1-DT FAM222A-AS1 SEMA6A SGSM2 ENSG00000196295
SH3D19 BZW2 EMX1 RABGAP1L-DT ZBED6 NDUFS2 VWA5B2 BCL6 PNKD NUTM1 ATP23 RIDA ENSG00000245958 AC026803.2 DCTN1 DOT1L RAB42 TAP1 HYAL4 ENSG00000256407 NR1D1 ENSG00000264630 PDIA6 VLDLR-AS1 AC025165.5
IFT122 CALB1 ENSG00000267852 EXOC6B CLU IL1RAP XPO1 AL034428.1 AC121761.2 ITGB2 LINC01767 CDK17 ABHD14B NFX1 DEAF1 ENSG00000272273 ENSG00000260420 ITCH ICAM5 MCM5 WASHC2C AP3B1 AVPI1 TFAM CSRP1-AS1
VPS13D ACER2 RCC2 ENSG00000186184 GCLC DGCR2 GTF2H4 ENSG00000203497 MTCO3P12 HEBP2 ANKS3 USP3 ENSG00000205794 ENSG00000144455 METTL2B BIRC2 NABP2 SLC6A15 WIPF2 KDM3A PDZK1 MRPL18 TGFBI SEM1 NUDT21
C20orf203 TUBA3FP KBTBD7 MARCHF9 CCDC144NL FOXJ2 HNRNPU METTL18 ENSG00000141979 BICRA RNF122 PSMG4 ETNK1 PCK2 FBXO44 AP001107.3 ENSG00000231294 EIF3A ZNF496 NUP160 ATP13A4 ELOVL3 TRAPPC8 GATAD2B CLN8
AL031432.3 ENSG00000236816 AC020656.1 ZNF837 CD27-AS1 STK17B MEPCE RPL28 CHD2 THAP1 BCL6B RCOR1 ENSG00000248461 TMEM33 RSRP1 ARHGEF16 C4BPA AC105137.2 MPND APOBEC3C ENSG00000274760 ENSG00000226580 CUL2 TAF4 SMARCA1
ADAMTS7P4 AC114730.1 RN7SL633P TTC41P RAB8A STRIP2 SRP9 FRMD4B ENSG00000230530 AMOTL2 AC233280.1 COL16A1 GIPC1 ACOT7 H3C9P RBMXL1 FAM193B KDM3B SULT2A1 NPHP1 SH2B1 PFDN5 ENSG00000260007 ABCA3 ENSG00000245910
RPLP2 ENSG00000267280 LDHA CCDC15 KLHL7 NIFK MEMO1 CLK1 VPS33B STX10 SLC7A6OS NQO2 LYSMD1 LOC105374308 CRADD ENSG00000258082 PRKAB1 AL162591.2 PSD AFG3L2 ACY1 ITGB1 ABCC2 NEMF SNORD46
KIAA0232 ENSG00000227959 LOC124901355 CHMP4B GADD45A SLC2A3 GATC LINC01909 KANSL1-AS1 AC009093.2 ADAP2 MCMBP ENSG00000227014 ENSG00000228265 NFKB2 MINDY2 CDC50A ADRA2A GUCD1 VTI1A SAC3D1 PPP4R3B LINC02482 CARMIL2 ENSG00000242198
KAT6B COPS7B NR2C2AP C19orf73 XPO5 PRPF38A ARL13B NEO1 CREBL2 CSNK2A1 HSPE1-MOB4 AKAP11 IGLV11-55 ENSG00000275674 DCAF7 HPS4 UBE2A CDH2 MAGEE1 UBA1 CCDC34 MAX RNASET2 UNKL CHID1
ST6GALNAC4 REV3L LOC124904072 SPOUT1 HAPSTR1 DEF6 ABR MYH10 SPATS2L PDCD6IPP2 HSPE1 ENSG00000239969 RNU1-1 SYT8 KCNB1 LOC124900291 RAB37 ENSG00000198211 CNOT2 TMEM185B ZNF468 EFCAB12 BMP4 ARL17A MRPL54
BMS1P4-AGAP5 UBTF FAM43A EIF2AK1 USP28 RPUSD2 NEURL3 USP42 IRS1 AP003306.1 MIR7973-1 MIR762HG SEPTIN7P2 ENSG00000264538 AL139383.1 PCNX4-DT DBP PSMB9 ACAD9 DHRS4-AS1 SCAT1 ZNF580 METAP1D GATD1 SRM
DRAP1 IL5RA ENOPH1 CCDC7 DCXR-DT HP1BP3 GMEB2 PHYHIPL CAP1 ATPAF1 C1S FAAP24 TRAPPC10 RPS19BP1 ATP11C RPL31 ALG1 ERC1 RPAIN SCMH1-DT TMEM82 SHPRH STPG1 PRR4 ARHGEF11
TIGD2 SDK1 TRIM8 COA8 INAVA GLRA2 LSS DDX52 PRKACA TMEM45B ENSG00000257135 ENSG00000232334 LIAS LOC105370103 HS3ST2 STMP1 CYSTM1 TMEM238 MIPEPP3 CSGALNACT2 CFAP69 PRKCH KIF3B ENSG00000281126 ENSG00000273596
ENSG00000269590 AC017100.1 MGAT5 CSRP1 CNOT1 PRANCR FNTA ANKHD1-DT TMEM184A BSN-DT RORA-AS1 AC073957.1 SSUH2 TDP2 SNRPD1 ANAPC7 TMEM115 PMPCB IER5L MBD6 ZFAND2B STX18-AS1 ADCY7 SMG1P1 LRP3
LINC02499 GOLGA8B LINC01003 GTF2I GCLM LOC100289230 TMTC4 OGDH TP53 OSBPL7 ENSG00000179082 GDPGP1 SLC36A1 KCNC3 NMNAT1 DHPS PTRH2 MED13 TTC19 PCGF2 PPIH SMCO4 NEDD4 RAP2C SREK1
TRIM44 ENSG00000259060 PDSS1 DRC9 ENSG00000228293 ZSCAN12 ASPSCR1 RCN1 PUS7 ZNF628 AC005614.1 TCTN1 BUD13-DT NDUFS1 VMA12 LIMS1 PLIN4 TMEM114 ZNF45 MYO1B STK10 ZNF256 NIBAN2 H4C4 KCTD14
MIR4458HG XPO6 GFAP ZNF195 NECAB3 HBS1L IQCH NAV2 SKIL ALDH9A1 TMEM50A TK2 MIR3131 AMBP CFAP43 SCN9A ENSG00000260285 ENSG00000253669 AP3S2 ENSG00000257839 ZC3H11A TCIRG1 CEP78 SUCLG2-DT TMBIM1
PPHLN1 KDM8 LENG9 CIDECP1 ISG15 SEPTIN9-DT HNRNPA0 CDKN2D ENSG00000235042 ACSL6-AS1 OPA1 SLC43A2 CDKN2AIP RNU7-160P TMEM106A ESRP2 TPD52L1 PPP6R2 PLIN5 OPLAH AURKB ENSG00000250349 DGCR6L FCHSD2 SMDT1
FST H2AC17 SAP30L MIR7-3 ENSG00000279859 NEK5 EPB41 S100A11 ENSG00000258982 MIR320A EPCAM CDKL3 RNF170 DDX47 TRAPPC9 S100PBP P4HB FAT1 HSP90AB1 RPL35 CDC37 GEN1 ATP13A1 CEP250 CCN2
LRP12 ROBO1 PC BBS1 DANCR UBE3A FAM86B1 GTPBP8 EPS8L2 BCS1L PRKD3 ASF1A FKBP1A LINC01275 YIF1A AOPEP ENSG00000279306 NDUFAF7 SCRT1 GPR19 LARP4B ARHGAP23 XPOTP1 EIF5A DECR2
NFKBIA GALT HELB ENSG00000255145 ANKS6 MIR4317 YIPF1 CD80 SAMHD1 RAB32 FAM219A TGM2 CREB1 ZDHHC18 TRPV2 NIPA1 FTL CPLANE2 LOC124906194 EXD3 MAFB DYNLT1 NUDT3 MAP3K9 METTL9
POLR2M AC074044.1 ORMDL3 SLC26A2 RELL1 RALY MOGAT1 UBTD1 SEC62 WEE2-AS1 DPH7 UTP14A POLR3E OTUD4 ENSG00000273571 RNF41 USP14 SERPINB9 ENSG00000279886 NELFB DYNLT2 SCRIB POLDIP3 BROX SNORD13
NAA20 AKAIN1 PLSCR4 GCN1 MRPL9 IGDCC3 HAX1 KRT10-AS1 TACO1 GAD1 NDST2 AC074286.1 PCDH1 PEX11A TNFAIP8 ENSG00000255921 SON PRUNE2 GIGYF2 SAT1 FGF18 CCNB2 TOB1 ZNF507 ENSG00000258924
PNPO ZNF286A STYXL1 POU2F2 LINC01829 RPL10 ZNF644 KIFAP3 MAP3K8 MRFAP1L2 ELL2 CCAR2 CITED4 VPS35 FRYL OSCP1 AL034349.1 PPP1R13L TBP TMEM63B ECE2 APOC1 COPZ1 LINC01730 NICN1
TPK1 ZFHX3-AS1 PNRC2 NUP50-DT RERE EEF1A1P45 PFN2 ENSG00000227589 ENSG00000260493 SMG7-AS1 PIGO-AS1 BNIP3 NR2F2-AS1 H2BC15 GINS1 ENSG00000277142 ATF7-NPFF ANKRD34C-AS1 EEF1G MAOA SPAG16 PEBP4 R3HDM2-DT CEP55 TLNRD1
ERF KPNA3 C2CD4A ENSG00000282827 ENSG00000244879 PDCD4 DISP2 GDF15 ASGR1 MFSD12 CNKSR3 SERTAD1 SOX9 PUS7L ENSG00000267174 HYAL2 LOC100128362 P4HA1 ARID1A MIR3176 ZBTB46 CCDC82 MIR132 AIDA MLKL
CIMIP2C TTC13 DENND5B-AS1 UBR4 ENSG00000224043 IDE NECAP2 HDDC3 ENSG00000270504 SEC23B ENSG00000238150 CCDC9B CRIM1 RPS6KB2 ATP6V0C ECHDC2 STMN3 ZNF791 FBXO32 HHATL LRP2BP CPSF7 RIN1 RNF6 BLTP2
HSPA1L MLXIPL PHTF1 ZNF658 RAP1B TEAD4 TNFRSF1A GGH CMTM4 PTCH1 HAVCR1 MPG DRD3 NDUFAF1 RNF123 DLX6 SLC4A5 SCIRT SSR1 PGP VPS52 WDFY2 RHOF NRAS SIAE
PDZD9 CDRT15P3 SRSF2 UBL7-DT SLC2A8 ICE2 FUS ITM2B TSKU DIS3L2 NHERF1 EIF3M GRM2 LTBP3 UMPS PRMT7 TLCD2 GOLGA4 CISD2 WSB2 UBE2V2 SAMD15 UBAP2 TCFL5 SH3TC1
EFHC1 PSMB1 MOB3C SUCO MRPL40 OCRL CSNK1D GCFC2 USH1G TMBIM4 SCG3 CEP120 C2CD5 FRG1-DT ENSG00000196096 ENSG00000124593 TBL1XR1 DCTN6 SSTR5-AS1 ZCWPW1 FBXO30 DPH1 ENSG00000253196 IPO9-AS1 UPF1
ACTR6 VARS2 CNTNAP2 SNHG19 PINK1 ZNF543 TMEM39B TCHP AL138831.2 CCDC126 TATDN3 POLR1HASP TTC23 LINC03065 HPN ATG14 CIMIP2B SRC SNUPN AKAP9 CLDN6 LOC105375992 ENSG00000188850 FBXW8 PSMD13
ENSG00000272459 MRFAP1 TRMT6 PPP2R2A RTL10 RPS24 FAAH2 ZNF821 KAT5 HAGH GNAI2 ZSCAN30 PAN3 LSM5 PTGES3L PRRT1B CNBD2 ENSG00000256861 MT2A RAB11FIP5 CSHL1 EMC4 SF3A2 CASP10 ZNF143-AS1
ENSG00000255254 HPS3 AL360012.1 ZNF579 LMNTD2 ENSG00000166848 YES1 AL732314.6 RXFP4 FOXQ1 HEATR1 YTHDC2 NLK NUFIP2 SNTG1 NEK8 GOLGA8A TMEM248 RCN2 ENSG00000267001 TRIAP1 BPIFB2 ATAD3B CAND1 INPP5A
KCNH6 SDHAP2 MNAT1 TIPRL PASK KRTDAP CRIPT DERL2 NSMF AK6 ZC3H8 CWF19L2 ENSG00000229498 RPS27A CLDN7 DNPEP ENSG00000268643 ENTPD5 ARFRP1 BCL2L2 SELENOP SYNCRIP RPS8 RARS2 GFUS
ENSG00000257767 AC245014.3 LDHD RNF185 ZNF295-AS1 CDIPTOSP UBE2F SCG2 PRMT5-DT NEK7 HACL2 ZNF484 ARL6IP5 WDFY1 RPL4P6 ZNF445 GTF2H2C MTCH1 LINC02880 AC023509.3 TMCC1 TAF6 RABL2A CYP3A43 COMT
VESTAR ITGA9-AS1 AL109976.1 AC016773.1 ARSB MRPL17 AC092720.1 MRPL48 PRR3 DIABLO SNX18 GLUL MAP4K3-DT PRORSD1P SMG7 SLC35D1 ENSG00000140650 ZCCHC17 AJUBA KPNB1 ENSG00000272162 LOH12CR2 LINC00654 ACYP2 PYURF
LINC00933 PCF11 STAT6 AOC2 ARPC4-TTLL3 LUC7L2 ENSG00000267084 ENSG00000224157 ABCA11P EIF4EBP3 SEMA3G SORT1 MCAT ISOC1 ENSG00000259984 RPH3A METTL26 REV1 ENSG00000224358 TMCO1 OSBP2 GNAS RHOT1 MRPS10 ABCA1
FAM228B ADSS1 CTSL RPL10P15 TMEM132A NOL4L IMMP2L TCP1 PARP16 ENSG00000256500 ENSG00000261459 ENSG00000230438 ENSG00000273724 RYK MRPL46 RFC3 MRPL20 DENND2B FBXO3 C12orf76 SNORD118 AL357140.2 MRO PAXIP1 AHCYL1
LRRC58 BATF B3GNT2 AL355870.1 SERPINA11 SH2D6 MED12L IDH3A TMEM70 NELFE PLCD3 C1QL4 RNF11 LOC124904917 NOL12 NKIRAS2 ZNF528-AS1 TMEM106B MDM2 MRPL14 TMEM255A ARHGAP11B-DT MCL1 AAGAB PELATON
MYBPHL ENSG00000214646 SLIRP PLSCR1 UTP4 CRYBB2P1 RPL22L1 COX4I1 GLIS2-AS1 AQP5-AS1 DNAH11 SHLD3 TTLL4 CMTR2 SCARB2 MALSU1 ENSG00000186854 ENSG00000215110 EME1 LINC02481 RBPJ CTXN2 SLC25A5 ZNF583 ERI1
ARRDC2 NPRL3 FAM120B PPP1R15B GPHRB ENSG00000225969 TNIP2 DAP-DT BMF EEA1 ENSG00000259424 TUBGCP5 GPR176 AL020997.2 IPMK FBXO22 FSTL3 ANKRA2 EPS8L3 PGM2L1 WRNIP1 SNORD26 ARHGAP5 MTERF3 PROSER3
GDPD1 SNHG11 CERT1 LINC00485 ENSG00000231113 KMT2C ENSG00000280161 GORAB-AS1 KLHL9 ENSG00000218363 PELP1 ELF2 HSP90B1 TBC1D5 NACA MEIS1 TSC1 MIR3142HG EEF1B2 ENSG00000120709 STK4-DT RNU2-17P MIOS MTFP1 MAP4K3
TPX2 ENSG00000181222 FASN PET117 SMARCC2 MDK AC016257.1 WARS2-AS1 EFCAB13 PEX5L MAPKAPK5 F13B PMPCA ZBTB24 OBI1 LASP1 ENSG00000250106 AGMAT HNRNPK PEX13 ZNF550 AC002128.2 NCEH1 SMIM5 ZNF57
SPRY4 MRPL21 ZNF280C NOTUM GGNBP2 TMED10 SHANK2 PSPH OTULIN-DT RAD51C SNAPIN VAMP8 AC012306.2 CETN3 PAFAH1B2 CCDC12 APOC3 ARHGAP45 TGOLN2 MRPL51 SART1 RGS14 LUC7L HACD1 U2AF2
EIF1B QTMAN MXI1 FKBP1B ASGR2 PPP2R5C AKAP13 USP36 NCOA4 ENSG00000272888 AK4 AL161938.1 EIF6 ZNF142 GSTA4
